Organism: Homo sapiens
Source: DisGeNET, all sources
Class: Neoplastic Process

Score below 0.1, mostly text-mined (8):
- CASP8 (caspase 8)
- MMP14 (matrix metallopeptidase 14)
- MYCN (MYCN proto-oncogene, bHLH transcription factor)
- HPSE (heparanase)
- NLGN3 (neuroligin 3)
- HDAC10 (histone deacetylase 10)
- MIR34A (microRNA 34a)
- MIR337 (microRNA 337)

Disease: Extracranial Solid Neoplasm
UMLS: C4726566
